# SCC-4

Organism: Homo sapiens
Source: Harmonizome dataset Sanger Dependency Map Cancer Cell Line Proteomics
Set type: cell line
Association: gene-cell line associations by differential expression of genes across cell lines
Measurement: protein expression by mass spectrometry

cell line derived from Oral Cavity Carcinoma Tumour (Cell Model Passports, SIDM01081)

Higher abundance (98):
- CYB5R3 (cytochrome b5 reductase 3)
- ABHD14B (abhydrolase domain containing 14B)
- CANX (calnexin)
- GTF3C5 (general transcription factor IIIC subunit 5)
- LYSMD2 (LysM domain containing 2)
- COG2 (component of oligomeric golgi complex 2)
- PTGS2 (prostaglandin-endoperoxide synthase 2)
- MYOF (myoferlin)
- PDIA3 (protein disulfide isomerase family A member 3)
- MPRIP (myosin phosphatase Rho interacting protein)
- YRDC (yrdC N6-threonylcarbamoyltransferase domain containing)
- NSDHL (NAD(P) dependent 3-beta-hydroxysteroid dehydrogenase NSDHL)
- INTS7 (integrator complex subunit 7)
- PNKD (PNKD metallo-beta-lactamase domain containing)
- RAI14 (retinoic acid induced 14)
- EGFR (epidermal growth factor receptor)
- HSPA5 (heat shock protein family A (Hsp70) member 5)
- GLUD1 (glutamate dehydrogenase 1)
- PIGBOS1 (PIGB opposite strand 1)
- PDIA6 (protein disulfide isomerase family A member 6)
- PPP5C (protein phosphatase 5 catalytic subunit)
- TMOD1 (tropomodulin 1)
- ISCA2 (iron-sulfur cluster assembly 2)
- ACSL3 (acyl-CoA synthetase long chain family member 3)
- HMG20A (high mobility group 20A)
- COX16 (cytochrome c oxidase assembly factor COX16)
- LRCH4 (leucine rich repeats and calponin homology domain containing 4)
- JAM3 (junctional adhesion molecule 3)
- SNRNP27 (small nuclear ribonucleoprotein U4/U6.U5 subunit 27)
- CARS2 (cysteinyl-tRNA synthetase 2, mitochondrial)
- LAMA5 (laminin subunit alpha 5)
- SNAP23 (synaptosome associated protein 23)
- CDYL (chromodomain Y like)
- SRGAP2 (SLIT-ROBO Rho GTPase activating protein 2)
- FUNDC2 (FUN14 domain containing 2)
- DNAJB11 (DnaJ heat shock protein family (Hsp40) member B11)
- NAA15 (N-alpha-acetyltransferase 15, NatA auxiliary subunit)
- LAMC2 (laminin subunit gamma 2)
- PDCD6 (programmed cell death 6)
- SCUBE1 (signal peptide, CUB domain and EGF like domain containing 1)
- GLRX5 (glutaredoxin 5)
- CALR (calreticulin)
- CLDN1 (claudin 1)
- NEO1 (neogenin 1)
- IFT122 (intraflagellar transport 122)
- GOLGA5 (golgin A5)
- SDC4 (syndecan 4)
- CLDN7 (claudin 7)
- NUMA1 (nuclear mitotic apparatus protein 1)
- GM2A (ganglioside GM2 activator)
- ORC3 (origin recognition complex subunit 3)
- SUN5 (Sad1 and UNC84 domain containing 5)
- AGRN (agrin)
- TRBV7-6 (T cell receptor beta variable 7-6)
- MGME1 (mitochondrial genome maintenance exonuclease 1)
- HMGA2 (high mobility group AT-hook 2)
- PLEKHG3 (pleckstrin homology and RhoGEF domain containing G3)
- EMD (emerin)
- OS9 (OS9 endoplasmic reticulum lectin)
- TACSTD2 (tumor associated calcium signal transducer 2)
- GBP5 (guanylate binding protein 5)
- SLC16A1 (solute carrier family 16 member 1)
- MYO1B (myosin IB)
- ALCAM (activated leukocyte cell adhesion molecule)
- MTPAP (mitochondrial poly(A) polymerase)
- LPCAT4 (lysophosphatidylcholine acyltransferase 4)
- OGDH (oxoglutarate dehydrogenase)
- HNRNPUL2 (heterogeneous nuclear ribonucleoprotein U like 2)
- SUZ12 (SUZ12 polycomb repressive complex 2 subunit)
- APOLD1 (apolipoprotein L domain containing 1)
- COA3 (cytochrome c oxidase assembly factor 3)
- BET1 (Bet1 golgi vesicular membrane trafficking protein)
- CTNNA2 (catenin alpha 2)
- RPN1 (ribophorin I)
- COL17A1 (collagen type XVII alpha 1 chain)
- TSR1 (TSR1 ribosome maturation factor)
- CCSER2 (coiled-coil serine rich protein 2)
- RAP2B (RAP2B, member of RAS oncogene family)
- DCP1A (decapping mRNA 1A)
- C3 (complement C3)
- ABAT (4-aminobutyrate aminotransferase)
- ITGA6 (integrin subunit alpha 6)
- PI4KB (phosphatidylinositol 4-kinase beta)
- SOD1 (superoxide dismutase 1)
- RAB6A (RAB6A, member RAS oncogene family)
- PET100 (PET100 cytochrome c oxidase chaperone)
- TMEM214 (transmembrane protein 214)
- VN1R110P (vomeronasal 1 receptor 110 pseudogene)
- LAMB3 (laminin subunit beta 3)
- TMED10 (transmembrane p24 trafficking protein 10)
- TMSB4Y (thymosin beta 4 Y-linked)
- COPS2 (COP9 signalosome subunit 2)
- CD47 (CD47 molecule)
- PPIF (peptidylprolyl isomerase F)
- TRA2B (transformer 2 beta homolog)
- DHCR7 (7-dehydrocholesterol reductase)
- RAB1B (RAB1B, member RAS oncogene family)
- LAMA3 (laminin subunit alpha 3)

Lower abundance (100):
- ABCF1 (ATP binding cassette subfamily F member 1)
- ACAA2 (acetyl-CoA acyltransferase 2)
- AP3D1 (adaptor related protein complex 3 subunit delta 1)
- ARHGAP17 (Rho GTPase activating protein 17)
- ARID1B (AT-rich interaction domain 1B)
- ARL3 (ARF like GTPase 3)
- ATP6V1C1 (ATPase H+ transporting V1 subunit C1)
- ATXN2L (ataxin 2 like)
- BRCA2 (BRCA2 DNA repair associated)
- CHMP2A (charged multivesicular body protein 2A)
- CLNS1A (chloride nucleotide-sensitive channel 1A)
- CLUH (CLUH binding protein of NUMT mRNA)
- CNOT1 (CCR4-NOT transcription complex subunit 1)
- COPS7A (COP9 signalosome subunit 7A)
- CUL3 (cullin 3)
- DDX3X (DEAD-box helicase 3 X-linked)
- DDX46 (DEAD-box helicase 46)
- DHX33 (DEAH-box helicase 33)
- DNM1L (dynamin 1L)
- EEF1A2 (eukaryotic translation elongation factor 1 alpha 2)
- EIF2S1 (eukaryotic translation initiation factor 2 subunit alpha)
- EIF3J (eukaryotic translation initiation factor 3 subunit J)
- EML4 (EMAP like 4)
- ETF1 (eukaryotic translation termination factor 1)
- EXOC2 (exocyst complex component 2)
- EZH2 (enhancer of zeste 2 polycomb repressive complex 2 subunit)
- FAM114A2 (family with sequence similarity 114 member A2)
- FAM8A1 (family with sequence similarity 8 member A1)
- FARSB (phenylalanyl-tRNA synthetase subunit beta)
- GAPVD1 (GTPase activating protein and VPS9 domains 1)
- GART (phosphoribosylglycinamide formyltransferase, phosphoribosylglycinamide synthetase, phosphoribosylaminoimidazole synthetase)
- GEMIN6 (gem nuclear organelle associated protein 6)
- GIGYF2 (GRB10 interacting GYF protein 2)
- GLCE (glucuronic acid epimerase)
- GPATCH8 (G-patch domain containing 8)
- HNRNPA1 (heterogeneous nuclear ribonucleoprotein A1)
- HSF1 (heat shock transcription factor 1)
- IPO7 (importin 7)
- IQGAP2 (IQ motif containing GTPase activating protein 2)
- IRGQ (immunity related GTPase Q)
- KIF5B (kinesin family member 5B)
- KLC2 (kinesin light chain 2)
- LARP4B (La ribonucleoprotein 4B)
- LSM1 (LSM1 homolog, mRNA degradation associated)
- LUC7L2 (LUC7 like 2, pre-mRNA splicing factor)
- MAPK1 (mitogen-activated protein kinase 1)
- MCTS1 (MCTS1 re-initiation and release factor)
- MED30 (mediator complex subunit 30)
- METAP2 (methionyl aminopeptidase 2)
- MIR6812 (microRNA 6812)
- MTNAP1 (mitochondrial nucleoid associated protein 1)
- NAA25 (N-alpha-acetyltransferase 25, NatB auxiliary subunit)
- NACA (nascent polypeptide associated complex subunit alpha)
- NAE1 (NEDD8 activating enzyme E1 subunit 1)
- NOB1 (NIN1 (RPN12) binding protein 1 homolog)
- NOM1 (nucleolar protein with MIF4G domain 1)
- OLA1 (Obg like ATPase 1)
- PAFAH1B2 (platelet activating factor acetylhydrolase 1b catalytic subunit 2)
- PAFAH1B3 (platelet activating factor acetylhydrolase 1b catalytic subunit 3)
- PCBP1 (poly(rC) binding protein 1)
- PDCD5 (programmed cell death 5)
- PELO (pelota mRNA surveillance and ribosome rescue factor)
- PEX1 (peroxisomal biogenesis factor 1)
- PPIL4 (peptidylprolyl isomerase like 4)
- PRCC (proline rich mitotic checkpoint control factor)
- PRKAB1 (protein kinase AMP-activated non-catalytic subunit beta 1)
- PRR12 (proline rich 12)
- PSMC3 (proteasome 26S subunit, ATPase 3)
- PSMC4 (proteasome 26S subunit, ATPase 4)
- PSMC5 (proteasome 26S subunit, ATPase 5)
- PSMC6 (proteasome 26S subunit, ATPase 6)
- PSMD1 (proteasome 26S subunit, non-ATPase 1)
- PSMD11 (proteasome 26S subunit, non-ATPase 11)
- PSMD12 (proteasome 26S subunit, non-ATPase 12)
- PSMD13 (proteasome 26S subunit, non-ATPase 13)
- PSMD14 (proteasome 26S subunit, non-ATPase 14)
- PSMD7 (proteasome 26S subunit, non-ATPase 7)
- PSMD8 (proteasome 26S subunit, non-ATPase 8)
- RAB29 (RAB29, member RAS oncogene family)
- RAB3GAP1 (RAB3 GTPase activating protein catalytic subunit 1)
- REPS1 (RALBP1 associated Eps domain containing 1)
- RIC8A (RIC8 guanine nucleotide exchange factor A)
- RPAP1 (RNA polymerase II associated protein 1)
- SART3 (spliceosome associated factor 3, U4/U6 recycling protein)
- SEPHS1 (selenophosphate synthetase 1)
- SMC2 (structural maintenance of chromosomes 2)
- SMS (spermine synthase)
- SNAPIN (SNAP associated protein)
- SUMO2 (small ubiquitin like modifier 2)
- UBA1 (ubiquitin like modifier activating enzyme 1)
- UBR4 (ubiquitin protein ligase E3 component n-recognin 4)
- USP14 (ubiquitin specific peptidase 14)
- USP24 (ubiquitin specific peptidase 24)
- USP5 (ubiquitin specific peptidase 5)
- XPO5 (exportin 5)
- XPOT (exportin for tRNA)
- YTHDF2 (YTH N6-methyladenosine RNA binding protein F2)
- YY1 (YY1 transcription factor)
- ZNF593 (zinc finger protein 593)
- ZNF598 (zinc finger protein 598, E3 ubiquitin ligase)

Link: https://cellmodelpassports.sanger.ac.uk/passports/SIDM01081
